# presynapse assembly (GO:0099054)

Organism: Mus musculus
Source: miEAA, GO Annotations indirect mature

microRNAs (37):
mmu-let-7b-5p, mmu-miR-126a-5p, mmu-miR-129-5p, mmu-miR-136-5p, mmu-miR-137-3p, mmu-miR-149-5p, mmu-miR-155-5p, mmu-miR-15a-5p, mmu-miR-16-5p, mmu-miR-181a-5p, mmu-miR-188-3p, mmu-miR-190a-5p, mmu-miR-19b-3p, mmu-miR-26a-5p, mmu-miR-297a-5p, mmu-miR-297b-5p, mmu-miR-297c-5p, mmu-miR-30e-5p, mmu-miR-325-3p, mmu-miR-329-3p, mmu-miR-344d-3p, mmu-miR-344e-3p, mmu-miR-34b-5p, mmu-miR-362-3p, mmu-miR-369-3p,
mmu-miR-374b-5p, mmu-miR-410-3p, mmu-miR-466f-3p, mmu-miR-466i-3p, mmu-miR-541-5p, mmu-miR-592-5p, mmu-miR-669f-3p, mmu-miR-669n, mmu-miR-673-5p, mmu-miR-758-3p, mmu-miR-7b-5p, mmu-miR-9-5p
